# Lancl1

Organism: Mus musculus
Source: miEAA, miRTarBase mature

microRNAs (5):
mmu-miR-1894-5p, mmu-miR-30e-5p, mmu-miR-3473c, mmu-miR-376a-3p, mmu-miR-758-3p
